Organism: Macaca mulatta
Source: Gene Ontology annotations
Aspect: molecular function
Evidence codes: IBA biological aspect of ancestor; IEA electronic annotation

Genes annotated directly (2):
- EPX: enables, IBA
- LPO (lactoperoxidase): enables, IBA; IEA

GO term: thiocyanate peroxidase activity
Catalysis of the reaction: thiocyanate + H2O2 + H+ = hypothiocyanous acid + H2O.
Identifier: GO:0036393
Parent terms: is a peroxidase activity
